laminin-411 trimer
Homo sapiens, Gene Ontology annotations

A laminin complex composed of alpha4, beta1 and gamma1 polypeptide chains.

Identifier: GO:0043257
Synonyms: laminin-411 complex; laminin-8 complex
Parent terms: is a laminin trimer
Aspect: cellular component
Evidence codes: IDA direct assay; IEA electronic annotation; TAS traceable author statement

Genes annotated directly (3):
- LAMB1 (laminin subunit beta 1): part of, TAS PMID:15894315; IDA PMID:16289578; TAS PMID:21421915
- LAMC1 (laminin subunit gamma 1): part of, TAS PMID:21421915; IEA
- LAMA4 (laminin subunit alpha 4): part of, TAS PMID:21421915; IEA
